Organism: Homo sapiens
Source: Enrichr library Virus-Host PPI P-HIPSTer 2020
Set type: human proteins that interact, or are predicted to interact, with a virus or viral protein
Resource: http://phipster.org/

Genes (42):
ACBD7 APP ATM BAG3 BAIAP2 BAIAP2L1 BRCA1 CCT8 CTNNB1 CUL3 DIABLO EP300 EZR FGB FN1 GGA3 GRB2 GRK2 GRK3 HGS HSPA4 HSPA5 HSPA8 ITGA4 KALRN
MSN PSMD1 RAD23B SFN SMARCA4 SPTAN1 SRC STAT1 STAT3 TPM1 TRIM28 YWHAB YWHAE YWHAG YWHAH YWHAQ YWHAZ

Gene list: Influenza A virus (A/California/04/2009(H1N1)) polymerase PB1 (gene: PB1)
